Phenotype: neural retina development
Species: Danio rerio
Database: ZFIN single-gene phenotypes, by affected structure or process
Description: The progression of the neural retina over time from its initial formation to the mature structure. The neural retina is the part of the retina that contains neurons and photoreceptor cells.
Identifier: GO:0003407
Parent terms: is a animal gross anatomical part developmental process; part of retina development in camera-type eye
Child terms with annotated genes: retina layer formation (116); amacrine cell differentiation (3); retinal bipolar neuron differentiation (4); camera-type eye photoreceptor cell differentiation (23)
Aspect: biological process

Genes whose perturbation gives this phenotype (18):
- csf1ra (colony stimulating factor 1 receptor, a): (delayed) WT + MO1-csf1ra ZDB-PUB-120416-7; (decreased process quality) WT + MO1-csf1ra ZDB-PUB-120416-7
- egr1 (early growth response 1): (decreased process quality) AB + MO6-egr1 ZDB-PUB-130222-28
- fzd8a (frizzled class receptor 8a): (delayed) fzd8a<sdu7/sdu7> ZDB-PUB-180609-9
- gart (phosphoribosylglycinamide formyltransferase): (disrupted) gart<hi3526bTg/hi3526bTg> ZDB-PUB-090706-19
- hmx1 (H6 family homeobox 1): (delayed) WT + MO1-hmx1 ZDB-PUB-121019-32
- il7r (interleukin 7 receptor): (disrupted) il7r<nku2/nku2> ZDB-PUB-180223-24
- irx1a (iroquois homeobox 1a): (disrupted) sb28Tg + MO4-irx1a ZDB-PUB-101108-27; (disrupted) WT + MO4-irx1a ZDB-PUB-101108-27
- irx7 (iroquois homeobox 7): (disrupted) AB + MO3-irx7 ZDB-PUB-120430-19
- kif7 (kinesin family member 7): (delayed) kif7<mw406/mw406> ZDB-PUB-170328-10
- med14 (mediator complex subunit 14): (delayed) med14<m628/m628> ZDB-PUB-150317-4
- mib1 (MIB E3 ubiquitin protein ligase 1): (disrupted) mib1<ta52b/ta52b> ZDB-PUB-140812-8
- mmp14a (matrix metallopeptidase 14a (membrane-inserted)): (delayed) rw021Tg + MO4-mmp14a + MO5-tp53 ZDB-PUB-130125-14; (delayed) WT + MO4-mmp14a + MO5-tp53 ZDB-PUB-130125-14; (delayed) rw021Tg + MO5-mmp14a + MO5-tp53 ZDB-PUB-130125-14
- otx2b (orthodenticle homeobox 2b): (decreased process quality) otx2b<hu3625/hu3625> (AB) ZDB-PUB-200422-89
- paics (phosphoribosylaminoimidazole carboxylase, phosphoribosylaminoimidazole succinocarboxamide synthetase): (disrupted) paics<hi2688Tg/hi2688Tg> ZDB-PUB-090706-19
- prickle2b (prickle homolog 2b): (disrupted) knu3Tg + MO3-prickle2b ZDB-PUB-140619-9
- prpf31 (PRP31 pre-mRNA processing factor 31 homolog (yeast)): (disrupted) prpf31<hzu12/hzu12> ZDB-PUB-210123-13
- rx1 (retinal homeobox gene 1): (disrupted) WT + MO2-rx1 + MO3-rx1 ZDB-PUB-090217-31; (delayed) WT + MO2-rx1 + MO3-rx1 ZDB-PUB-090217-31
- slbp (stem-loop histone mRNA binding protein): (delayed) slbp<rw440/rw440>; rw021Tg ZDB-PUB-140812-8; (disrupted) slbp<rw440/rw440> ZDB-PUB-140812-8

Further genes annotated to more specific terms (116):
dusp26 tdgf1 obscnb epb41l5 prps1a mdka rbm24a fto cdh4 dmbx1b marcksa hspa8 armc9 hdac1 hist2h3ca1 lamb1a dry ocrl crb2a rab11fip4a alox12 cdh11 cyfip2 crk nup107
ift70 chm cerkl ahi1 tbcd pals1a six6b dio3b pcsk7 ahctf1 doy cdipt glis2b pard3ab mcrs1 nek2 prkci chd7 ptpra cenpw hes4 dctn1a agrn kars1 cdh6
toporsa iqce cldn3c adamts10 gdf6a abhd12 rpgrb crim1 atoh8 vars1 ran stra6l id2a sec13 rp2 dct alcama dmbx1a dnmt3bb.1 tatdn1 prpf3 rab18b dnmt3bb.2 arl6ip1 fn1a
ranbp9 wnt5b pde6d irx2a ptch1 wars1 dnmt1 mab21l2 atp6ap2 reep6 smarca5 sema4aa exoc5 nphp4 llgl1 smarca4a kif3b cdk5 cep290 draxina rbp4l pax2a rpgrip1 cactin cplx4a
crkl nr2e3 atxn7 lrp2a cdh2 top2a popdc1 dharma ipo13b poc1b insm1a ryk bbs9 bbs1 sacs dnase1l1l
